Organism: Saccharomyces cerevisiae S288C
Source: Alliance of Genome Resources disease annotations
Evidence codes: IEA electronic annotation

Associated genes (1):
- VMA4 (H(+)-transporting V1 sector ATPase subunit E): implicated via orthology, IEA based on ATP6V1E1 (Hsa)

Disease: autosomal recessive cutis laxa type IIC
An autosomal recessive cutis laxa type II classic type characterized by cardiovascular involvement that has material basis in homozygous mutation in the ATP6V1E1 gene on chromosome 22q11.
Identifier: DOID:0070140
Synonyms: ARCL2C; AUTOSOMAL RECESSIVE CUTIS LAXA TYPE 2C
Parent terms: is a autosomal recessive cutis laxa type II classic type
